Negative Regulation of Cell Population Proliferation (GO:0008285)
Homo sapiens, Enrichr library GO Biological Process 2026

Set type: genes annotated to a Gene Ontology biological process
Resource: http://www.geneontology.org/

Genes (391):
ABI1, ACVR1C, ACVRL1, ADAMTS1, ADAMTS8, ADARB1, ADGRB1, ADGRG1, ADORA3, ADRA1A, AIF1, ALDH1A2, ALOX15B, ANG, APC, APOD, APOE, APP, APPL2, AQP11, AR, ARID2, ATF5, ATG101, ATG13,
ATP8A2, ATRAID, AVPR2, AZGP1, B2M, B4GALT7, BAP1, BMP2, BMP4, BMP5, BMPR1B, BMPR2, BNIPL, BTG1, BTG2, BTG3, BTG4, CBFA2T3, CCL23, CCL3L1, CCN3, CCN6, CD200, CD300A, CD33,
CDC6, CDC73, CDH13, CDK10, CDK6, CDKN1A, CDKN1B, CDKN1C, CDKN2A, CDKN2B, CDKN2C, CDKN2D, CDKN3, CEBPA, CELF1, CER1, CGREF1, CGRRF1, CHD5, CHERP, CIB1, CLDN19, CLDN3, CLMN, CNOT7,
COL18A1, COL4A3, COPS8, CSNK2B, CTBP1, CTBP2, CTCF, CTNNB1, CTNNBIP1, CXCL1, CXCL8, CYP1B1, CYP27B1, DAB2IP, DDAH1, DHRS2, DIS3L2, DLC1, DLEC1, DLG3, DLG5, DLL1, DLL4, DNAJA3, DNAJB2,
DRC4, DRD2, DSC1, DUSP10, DUX4, E2F1, E2F3, ECRG4, EEF1E1, EIF2AK2, EMD, ENPP7, EPPK1, ERBB4, EREG, ETS1, F2R, FABP3, FABP6, FABP7, FAP, FBLN1, FGFBP1, FKTN, FLCN,
FOXO4, FOXP3, FRZB, FTH1, FUZ, FYRD1, GATA2, GATA3, GDF5, GDPD2, GLMN, GML, GPER1, GPLD1, GPNMB, GREM1, GSDME, GSTP1, GTPBP4, H2AC4, H2AC6, HES1, HGS, HMGA1, HMOX1,
HNF4A, HPN, HRAS, HRG, HSPA1A, HSPA1B, IAPP, IFI35, IFIT3, IFITM1, IFNG, IFNK, IFNL1, IFNLR1, IGFBP3, IGFBP5, IGFBP6, IGFBP7, IL10, IL12A, IL12B, IL1A, IL1B, IL26, IL6,
IL6R, IL6ST, INCA1, ING1, ING4, ING5, INHBA, INSM1, IRF1, IRF6, ITGA1, ITGB1BP1, JAK2, KANK2, KAT2B, KDF1, KDM2B, KLF10, KLF11, KLF4, KRT4, LDOC1, LMNA, LYN, MAGED1,
MAGI2, MAP2K1, MARVELD3, MCC, MDM4, MED25, MEN1, MFN2, MINAR1, MMRN2, MN1, MORC3, MSTN, MTSS1, MYC, MYO16, MYOCD, MYOG, NACC2, NCK2, NDRG4, NELL1, NEURL1, NF1, NF2,
NGF, NHERF1, NIBAN2, NKX3-1, NLRC3, NME1, NMI, NODAL, NOG, NOS3, NOTCH1, NOX4, NPM1, NTRK1, NUDT6, NUP62, NUPR1, NUPR2, OGN, OPRM1, OSM, P3H1, P3H2, P3H3, PAK1,
PARP10, PBRM1, PDPN, PDS5B, PER2, PEX2, PHB1, PHF14, PIM2, PINX1, PKD2, PLAAT4, PLPP1, PLXNB1, PML, PODN, POU1F1, PPARG, PPARGC1A, PPM1D, PPP2R5C, PRKRA, PROX1, PTEN, PTGIR,
PTHLH, PTK2B, PTPN14, PTPN2, PTPN6, PTPRJ, PTPRK, PTPRU, RAF1, RAPGEF2, RARG, RARRES1, RB1CC1, RBBP4, RBM38, RBM5, RBP4, RERG, RGCC, RNF139, RNF41, RPS6KA2, RUNX3, S100A11, SAV1,
SCIN, SFRP1, SFRP2, SFRP4, SFRP5, SH2B3, SH3BP4, SIRPG, SKI, SLC16A2, SLURP1, SMAD3, SMAD6, SMARCA2, SMYD2, SOD2, SOX11, SOX9, SPEG, SPIN4, SST, SSTR1, SSTR2, SSTR3, SSTR4,
SSTR5, ST18, STK11, STRN, SULT2B1, TAF6, TBX3, TBX5, TENM1, TENT5B, TES, TESC, TFAP2A, TFAP2B, TFAP4, TFDP1, TGFB1, TGFB1I1, TGFB2, TGFB3, TGFBR3, THAP12, THBS1, TIAL1, TINF2,
TMEM115, TMEM127, TMEM196, TMIGD1, TMIGD3, TNFAIP3, TNFRSF8, TNFRSF9, TNS2, TOB1, TOB2, TP53, TP53I11, TP53INP1, TP73, TREM2, TRIB1, TRIM32, TSC1, TSC2, ULK1, UMOD, UTP20, VDR, VGLL4,
VHL, WARS1, WDR6, WNK2, WNT5A, WNT9A, WT1, WWC1, WWC2, WWC3, ZBTB17, ZBTB49, ZBTB7C, ZNF268, ZNF503, ZNF777
